MRPL35
Homo sapiens, miEAA, NPInter mature

microRNAs (39):
hsa-miR-499a-3p, hsa-miR-767-3p, hsa-miR-129-2-3p, hsa-miR-452-3p, hsa-miR-648, hsa-miR-133b, hsa-miR-1302, hsa-miR-411-3p, hsa-miR-875-3p, hsa-miR-654-3p, hsa-miR-2054, hsa-miR-501-3p, hsa-miR-181d-5p, hsa-miR-133a-3p, hsa-miR-374b-3p, hsa-miR-4305, hsa-miR-3130-3p, hsa-miR-1184, hsa-miR-3158-3p, hsa-miR-532-3p, hsa-miR-4298, hsa-miR-199b-3p, hsa-miR-29b-1-5p, hsa-miR-543, hsa-miR-199a-3p,
hsa-miR-297, hsa-miR-124-3p, hsa-miR-181b-5p, hsa-miR-346, hsa-miR-551b-3p, hsa-miR-144-3p, hsa-miR-1178-3p, hsa-miR-595, hsa-miR-4328, hsa-miR-521, hsa-miR-27a-3p, hsa-miR-26b-3p, hsa-miR-142-3p, hsa-miR-1296-5p
